Organism: Mus musculus
Source: Gene Ontology annotations
Aspect: biological process
Evidence codes: ISO sequence orthology

Genes annotated directly (1):
- Psap (prosaposin): involved in, ISO

GO term: ganglioside GM1 transport to membrane
The directed movement of ganglioside GM1 to membrane.
Identifier: GO:1905572
Parent terms: is a ceramide transport; is a glycolipid transport; is a carboxylic acid transport; is a localization within membrane
